Organism: Homo sapiens
Source: GTRD 20.06 (part 1 of 2)
Method: at least one ChIP-seq meta-cluster of the factor in the promoter, -1000 to +100 bp from the transcription start site

Bound genes (5039):
ENSG00000279988, RPS18, ESCO1, EZH1, RPL21P133, TMEM70, SLC12A2, ZNF146, EMX2, YIPF4, MTND5P11, CWC25, UBAP2L, ENSG00000223745, WASHC4, ENSG00000267360, GCSHP2, PCID2, CCDC9, ENSG00000230124, PLXDC1, ARHGAP32, CMC4, NDUFB5, APOO,
FKBP1A, SMC1B, MT2A, ACVR1, ANKRD29, AIFM1, APAF1, HERPUD1, COPS8-DT, LINC02356, ENSG00000253771, ANKZF1, CCDC112, TBC1D8, RHEBL1, PHKG2, DYNC1I2, FCRLB, IKZF5, NUFIP2, TLE1-DT, MCM7, CHIC1, ENSG00000272525, ARID3A,
CTDP1-DT, GATAD2B, ENSG00000261604, TNRC6C, AC243829.1, CYB5R5, ENSG00000231881, STK40, SPAG9, PTRH2, HOXC11, HOTAIRM1, H2BC5, ENSG00000181222, AKT2, ENSG00000196826, PRSS8, KDM4B, IFNAR1, OGA, DDX50, AC025283.2, NSRP1, AC113398.2, ARV1,
LTA4H, FBLN5, EPB41L4A, CLASRP, ACADSB, DVL2, CFAP61, CCT6B, AL121672.1, RNU6-709P, SMG1P3, MDC1, ENSG00000237268, CAP1P2, CFAP43, RAB5IF, ODAD4, VPS11, ABHD5, GTF3C2-AS2, SFI1, ASB1, ITGA9-AS1, MYG1, KLHL18,
ENSG00000230021, PKM, MARK1, EIF4E3, CCDC187, ENSG00000258881, CYB561D1, RNF166, MRPS31, TRIP4, DPY19L3-DT, COG5, ZNF500, DCST2, ANKRD62, RFT1, TTBK2, SLC35A5, AC005785.1, BCAN-AS2, P3H3, PAPLN, IGSF3, TRIM27, CASC11,
AL118558.3, RRP15, TMEM259, PSEN1, RAB40B, GTF2H4, BMP4, RRAGD, LOC105379342, CCNE1, MAZ, ZNF830, METTL15, KARS1, PPP6R1, RAD23B, RAB3A, PSMD13, ZNF544, ZWILCH, ADPRM, SF3B6, SLC45A2, ENSG00000244573, HELB,
HSPA9, ZBTB9, GPATCH11, MXD3, ZC3H18, ENSG00000243193, MIPEPP3, H2BC15, PLSCR1, AUH, ENSG00000283245, ATAD3B, TPT1, CCDC77, TRIO, CHMP4B, ZNF585B, HOXB3, RPL23A, ENSG00000268400, SNORD55, AC090844.2, ANKRD11, BACE2, ENSG00000278144,
LETM2, DLG4, SPN, TRIM2, TTLL11, CFAP298-TCP10L, LARS1, EGFLAM, PTPN4, TMBIM6, PCDH1, IPO7, AC015802.4, CEP76, PIGK, PDK1, KBTBD6-DT, MIR5091, GOLM2, CWC27, ADD3-AS1, ATG16L1, HTR5A, ZNF16, HMGN5,
NCBP2AS2, ZNF19, LRRC47, NEK9, STRADB, CSNK2B, MT-TP, KANSL1, ZNF233, MTUS1, MALAT1, ENSG00000235944, DEK, RBKS, GYS1, CDC42SE1, EIF1, NEK7, ARHGEF1, AC122710.1, AC108134.2, RAB42, NQO2, ENSG00000228327, ADAMTS10,
ZNF652-AS1, GID4, LANCL2, CLPB, LAS1L, HECTD4, MRM3, SH3BP2, GALE, MAK16, P2RY6, H2AC11, LARP7, FAAP24, DLG1, ENSG00000256028, CNOT1, KIAA1217, EMC7, ZNF26, ARK2N, WEE2-AS1, GNB1L, ADPGK-AS1, AF111167.1,
VPS50, AC027307.1, ZNF227, CARS2, CACNB1, LMTK2, HM13, DUSP10, YPEL3-DT, RAB40C, SUN2, HOMER1, TNXB, LINC01409, MIAT, TRMT44, EOLA2-DT, HIRIP3, GSDMD, RBM33-DT, TBC1D12, CKAP2, MT-ND1, ZNF440, LOC124902013,
ENSG00000273345, PROSER1, RBBP4, ENSG00000269054, MAST2, PIK3C3, WBP1, AGPAT4, ENSG00000267676, S100A14, UBE2Q1, ENSG00000239828, ALOXE3, SSBP4, AC092720.1, ENSG00000280607, OGDH, MCM8, MRPL37, ISCA1, ARHGAP31-AS1, VCPKMT, SPATA4, LRRC28, DYNLRB2,
IGFLR1, KAT5, DAAM1, TERF2, AC103591.3, PHF14, WIPF2, MFN2, DNLZ, FDFT1, TLK1, ENSG00000262008, RIOK3, ERP29, PQBP1, PLD6, TRMT10A, LOC101928782, SCO1, ADRM1, RGS2, FTCD, UBA1, UBR2, MCEE,
SNORD46, UBLCP1, CFAP298, HMBOX1, PNPLA6, SMPD3, AC135050.5, PIERCE2, DBP, DNAJB6, SNHG20, CADM1, CUL2, LOC101928532, LINC02118, ZNF343, TDRKH-AS1, AC009403.2, CPLANE1, GABARAPL1, ENSG00000260342, EIF3D, GPLD1, WDR81, SNTB2,
SLC29A3, CENPS-CORT, SNORA14B, KPTN, GSTCD, AL109811.4, SDC3, TBC1D17, HOXA5, SHLD1, ZNF764, ANKHD1, RPS12P29, DISC1, TAF15, HCG27, IFTAP, CCNK, TVP23B, HSBP1, ENSG00000272524, ENSG00000256627, ENSG00000279581, DOCK9, CATSPERD,
ARFGEF2, HOXC-AS1, ARL2-SNX15, UBE2B, CCNL1, RSL1D1, DNAAF19, PGBD2, MIR4754, AC051619.8, CDCA7L, PIK3AP1, DDR1, ENSG00000259467, DDX19B, REPIN1, NCOA7, RPS21P1, RNU6-470P, MMS22L, RNU4ATAC, ENSG00000224505, TOP1, DPP9, USP14,
WDR74, STX16-NPEPL1, YIPF2, THADA, PODNL1, RCHY1, BTAF1, PIGF, SSBP2, MS4A18, ZNF417, SLC25A51, CIRSR, PNKD, TTC39C, CIART, MIR4697HG, PGM2L1, ENSG00000267314, PIK3CA, RPN2, RMDN3, CPNE1, SPRY1, TMEM121,
CD68, TFDP2, SURF4, DNAJC25, IFT56, AC104653.2, PDIA3, LOC105372295, MECR, NR1H2, RBM18, SNHG17, ENSG00000258325, ENSG00000229048, LIN37, GMNN, MAN2A2, RSL24D1, FO704657.1, IQGAP2, MCM3, AL691403.2, ADCK5, ZNF335, C1orf74,
TELO2, TLX3, RPL34P30, RHOT2, ENSG00000261595, DENND1B, ATF5, ENSG00000272172, ZNF263, ENSG00000253695, PCMTD1, RMI2, ADAP2, CEP78, POFUT2, GET1, DESI2, PSIP1, RNU2-18P, C10orf143, BRAP, MAN1B1, DLC1, RAD18, TYSND1,
LOC124901355, NRN1, GEMIN6, MRPL27, AC009133.2, STRIP1, CKS1B, ENSG00000234476, NQO2-AS1, NCR3LG1, NASP, RNF139-DT, FAM114A2, GET4, PPM1L, ENSG00000226521, MAPRE2, AGO1, ENSG00000255234, NDUFA2, CRNKL1, ITGA5, MRPL39, ARSA, TMED2,
ZFAND5, FAM216A, NMT2, TGOLN2, ARHGEF2, AC002310.2, DOC2A, NIT2, UQCC1, ENSG00000279140, LOC124904795, ENSG00000231304, EIF2B1, ENSG00000228318, RUMY2, EIF5A, HSPBP1, IRF2BPL, RNU6-588P, TXNIP, BRWD1, ELF2, PPP1R8, TMEM143, ENSG00000272081,
NECTIN4, NHERF1, RNA5SP21, PCBP3, AP2B1, HEATR5B, TMOD1, NR2F2, PRKDC, UBE2V1, NIFK-AS1, LINC02068, ORAI1, CHD1L, LDHBP3, PSMD8, ENSG00000229539, CCT5, LNC-LBCS, LOC100996437, BOP1, PIGL, PCNX3, CCDC146, SEPTIN7P2,
AL359711.2, SEC1P, MRNIP-DT, AP001972.4, TIMM22, HABP4, HEXIM1, ENSG00000263063, PGGT1B, ARRDC3-AS1, NFIB, TRAPPC13, TSEN34, IFT172, GART, RPL6, RIGI, FRA10AC1, RPS26, SPAST, AC109322.1, PSMB7, AC093512.1, CENPK, CDH4-AS1,
FIG4, EXOC8, DNAJA3, EIF5B, PDXK, VARS2, GAK, NECAP2, NFKB2, ENSG00000245958, CTNNAL1, NPM1, RAB29, EGR3, GPR155, NR3C1, TCEANC2, ENSG00000266969, ABCB9, PPOX, SMARCAD1-DT, TIMM10, TGFBI, AKTIP, MON1B,
ARHGAP28, PRPF6, RUSF1-DT, ZNF2, COPZ1, MRPL44, PDE6D, ENSG00000215447, ELL3, FAM187A, TUBD1, AC008507.2, AC090607.5, YTHDF1, NAGLU, NDUFAF8, COA1, NCOA2, HERC3, STIL, ENSG00000261029, FAM13A, PTCH1, AC127024.4, FCMR,
PAXBP1, TIPARP, ENSG00000270549, PDE7B, SRP68, ENSG00000253552, PRDX3, TXN, SNRPC, AL513320.1, EBP, EIF4G2, ENSG00000233825, GGACT, RAPGEFL1, ENSG00000271040, PLA2G6, CDC25C, INO80E, HIBADH, TBX18, METTL17, OPA1, SPPL2B, SNORD12C,
SSU72, ACVR2B, NSA2, RRAS2, SLC25A12, N4BP2L2, LMO7, SRFBP1, GTPBP2, PLSCR3, CEP170, LOC124904154, ATAD5, QRFP, CACNA1A, UBE2F, ENSG00000237945, DDX51, SH3GL3, COPS5, TNRC18, TRMT61B, RBM27, MIR924HG, ENSG00000255292,
KLLN, MED27, ATP6V1G2-DDX39B, TRMT13, RXRB, NDUFS8, NSUN6, ENSG00000256073, BABAM2, ATXN1, ENSG00000261717, CREM, ATP6V0A1, DDX42, FAM229B, GARNL3, ANKMY1, ARRB2, POC5, DAD1, CCDC66, ANKMY2, MTMR3, PDCD4, ZNF821,
ANGPTL4, ENSG00000270868, AGBL5-AS1, CYLD, PMS2, B9D1, SDCBP2-AS1, ATXN7L1, TDRKH, TBC1D31, COX14, ARAP1, GNPAT, WDR4, AC100778.3, APPL2, CTH, SNF8, UMAD1, KCTD5, ENSG00000230101, ZNRF1, MARCHF8, MAP3K13, ENSG00000233639,
TRAPPC2L, PPP1CC, ALG8, SLC16A11, EXTL2, MTPAP, NKAPD1, SLC12A6, C12orf57, TMEM161B, JARID2-AS1, ZMIZ2, MMACHC, MYO9B, FLOT1, EIF2B3, CMAHP, ISLR2, TNKS, ZNF217, GPRC5D-AS1, PIKFYVE, MMUT, FIZ1, ENOX2,
H2AC8, HOXB6, ENSG00000260285, ENSG00000249776, PSMA5, AP3B1, SRF, RPL29, KDM5A, GTF3C2, CACUL1, C5, ELL2, MRPL21, DZIP3, ITFG2, MIR5093, TRIM8, AC008686.1, PSMD4, IPO13, RABEP1, LRPPRC, RN7SL499P, AFG2B,
HOOK2, CCDC40, STK11, ENSG00000181135, SLC30A10, COPS4, RERE, SLC4A2, SOS1, METTL26, ECI1, MRPL34, ENSG00000232909, ZNF383, FLYWCH1, TARBP2, MPZL3, VTA1, TRMT61A, MPC2, TUT7, GPR146, RNF38, ENSG00000254328, EVI5L,
ENSG00000229922, DRC3, LRP2BP, ISG20L2, EXOC1, STT3A-AS1, UTP11, UBA52, ACTB, SMC3, HOXC5, FGFBP3, ENSG00000276089, CCNA2, LINC03234, LINC02142, HSP90AB1, SLC20A2, LOC101927259, TAF8, ENSG00000256742, ACOT8, ENSG00000259354, NECAP1, ATP6V0D1,
IRAK1BP1, MLLT3, NUP62, BTD, DDX49, CPB2-AS1, CHMP7, GHITM, AASDHPPT, SKP1, TRAF3, METTL23, ZDHHC2, SRPRB, ARL6IP1, MB21D2, SNORD118, AMBRA1, AC125603.3, CCDC121, ENSG00000226819, TASOR, CNNM2, ENSG00000255819, ZNF8,
ENSG00000273297, DCAF6, ENSG00000251279, HPCAL1, CCDC171, SYS1-DBNDD2, NIBAN2, NES, PRR14, FARSA, RNPS1, PSMC6, DEPTOR, ZNF276, RPL36A-HNRNPH2, ENSG00000273433, TCTA, ADPRS, UTP15, CACYBP, LINC00687, AASDH, CHRNE, ATG9A, SF3B2,
TRCG1P, TMEM79, NALCN, MIR6165, CDK11A, CEP70, ENSG00000279362, HNRNPU, ADPGK, ENSG00000275688, C2CD5, DACT3-AS1, ZNF367, PNPLA8, FAF1, FANCA, RBM48, AL627171.1, ZNF687, BCL7C, CCDC78, PARP10, IP6K1, CNTRL, TLK2,
PNO1, ZNF668, ENSG00000120341, SURF2, ENSG00000260219, RFXAP, ENSG00000280671, FAM174C, CCT4, CYB5D1, RSPH4A, DZIP1L, STT3A, EVPLL, ZC3H12C, GPC4, KIAA0408, CNN2, MAF, CYP19A1, AC022154.1, ATP1B2, BAHCC1, ZSCAN2, RN7SL32P,
LIN9, ENSG00000271099, ASAP1, TRAPPC4, IPO4, EIF2S2, ALG10B, COX18, EIF2AK3-DT, HTT-AS, GGPS1, ENSG00000157021, EIF4A1, SNHG16, RAB30-DT, CACTIN, CFAP410, GPR161, KDM6A, ENSG00000269476, USP16, ENSG00000250622, BMS1, TARDBP, HDAC7,
SLU7, AP001412.1, HOXD1, ENSG00000261067, MICAL2, VPS28, BBS12, LRP1, WBP2NL, EDRF1, PHF3, MRPL2, TBPL2, CFAP96, UNC13A, SEPTIN7, EIF2S1, MEGF6, RASAL2-AS1, KLC4, TOMM70, ENSG00000223635, MIEF1, MLF2, CALM2,
PANX2, CDK4, UBE2G2, WNT1, CNBP, WDTC1, WDR17, PURA, TLDC2, RAPGEF3, OLFML3, ALDH1A2, SF3B5, CDCA4, PCBP1, PPIL4, TMTC1, RAB39B, ABCF1, AL161756.1, ENSG00000250576, AP001432.1, FARP2, SLC6A15, HEY2,
RORA, SLC2A6, RPS6KB1, FH, MBD4, ACHE, AC010327.5, BOD1L1, LINC02733, TTYH3, KANSL3, MED22, ENSG00000280046, B3GAT3, PNISR, ACAD10, RNU6-859P, HELLS, MTUS1-DT, BLTP1, FBLN1, SUCLG2-DT, CDKN2AIP, DYNLT2, ESRRG,
AKAP1, HOXB-AS3, SLCO3A1, RBBP5, HYI, FBXW9, H2BC11, ABTB1, CCT7, ZNHIT2, RAB11A, B4GALT1-AS1, UBE2D4, ZNF691, INSIG2, CETN3-AS1, PIGQ, FBXO36, AP000769.2, GAS1RR, SZRD1, KCNC3, CDK5RAP1, KDM8, ENSG00000232022,
TM7SF3, AC044849.1, ADK, EIF1AD, IL21R, SNHG10, PNRC1-DT, RBM45, CCDC92B, XPO7, MTCP1, SCAMP3, CDIPTOSP, FAM239C, UBL5, SELENBP1, RITA1, FBXO41, PXMP4, NSFL1C, DEDD2, POLDIP3, EDA2R, EIF6, ENSG00000269921,
MSL2, SETMAR, ENAH, KAAG1, PRMT2, WDR46, SPRY2, SLC25A36, AC025437.3, RAB30, IARS1, ACO2, VTRNA1-1, PDIA6, MRPS18B, NUBPL, PLCXD1, ZFP91, NUP153, DACH1, ENSG00000261423, RPS27, LOC124900316, MAP4K4, RHOA,
MTAP, AL590302.1, STEEP1, YTHDC1, ENSG00000237170, ENSG00000257921, WASHC5, ISY1-RAB43, RNH1, ZBTB40, AIMP2, AKIRIN2, DPH5-DT, FDXR, ENSG00000272273, ZZZ3, FOXB1, TCEA2, HMGXB4, SPECC1, ENSG00000279259, AL139161.1, RPIA, SLC5A10, ATP5F1A,
AOX1, CCNJL, PRPF4, AK4, ZIC2, FRAT2, UHRF2, SEC14L2, VPS18, NAGPA, ZDHHC18, C6orf62, FAM120AOS, MIR4512, RPS7, LOC100652758, TMEM50A, UBXN6, NUMBL, TMEM101, MRPL19, ATOSB, RUVBL2, ATP6V0E1, RPS8,
CERK, TMEM186, DACT3, SLC38A7, ABCC4, DUSP11, MIR4521, TMEM116, ENSG00000250362, CCT6A, ENSG00000279074, SLC27A1, AMPD2, NUCLEOLIN, ZNF385A, CDC6, AC114956.1, PHF5A, RAB26, AP000350.5, ENSG00000283201, UBA6-DT, CLUL1, CNPY2, ENSG00000212961,
PPM1B, PPP2R1B, ZNF586, ITLN2, NME7, SEC22A, SFR1, CCDC174, UBB, EN2-DT, THUMPD1, THBS4-AS1, DYNC2I1, PITX3, RPS24, CD5, ELAVL2, AJAP1, HDGF, PAFAH2, BX322559.1, AC023509.3, NHLRC3, NDRG4, NAGPA-AS1,
ENSG00000256943, HNRNPA1, ENSG00000277602, FMC1-LUC7L2, AP2S1, IFT74-AS1, HID1, ESS2, TUBB4B, GFI1B, DGKA, MRPS18C, MPDU1-AS1, AL139035.1, TCTN3, NOA1, GRN, IGF1R, TST, SGO1, SUFU, ZKSCAN2-DT, AC073957.1, MAGT1, CSGALNACT1-AS1,
BAZ2A, OR2W4P, ENSG00000236890, ENSG00000231441, RPA3, FCHO2, SETD6, ENSG00000263934, CCDC191, TRAK2, MED29, RPL26L1, SESN2, LINC02522, ERCC2, NDUFAF1, REXO5, TMEM94, PSMB3, XPO6, SBF2, RNVU1-14, DCTN6, SNX29, ENSG00000245904,
UCKL1, KREMEN1, ATF3, EPHB3, C4orf36, AK9, ZNF587, ENSG00000269145, AL049780.2, RNU5E-6P, EFCAB14, PKD1L2, ANKRD37, SLC46A1, AGPAT3, SLC22A4, NUBP1, HSD11B1L, PKP1, SLC4A1AP, FTSJ3, NUP54, ENSG00000156273, CAV2, CEP57L1,
OGFOD1, AL357033.3, SLC27A5, HAUS5-DT, GOLPH3L, DET1, ARHGDIG, IBA57, ERI2, TMEM248, APOL2, LRRC49, GFOD1, DNAL4, SLC1A2, ELAVL3, SLFN12, ASPNAT, LSR, CITED2, CLP1, MACROH2A1, KLHDC10, NUP205, SUGP1,
ACAP1, MAP3K7, POLR1H, AC034102.3, SSBP1, ELF1, FBXO25, CRADD, COL14A1, DEMA1, KEAP1, RPL10, SEMA4C, REXO4, B4GAT1, MRPL24, THOC5, ENSG00000240050, MIR633, OR2I1, SUMF2, MEA1, AHRR, TOB2, ENSG00000231625,
ZC3H10, ENSG00000260404, TSC2, ENSG00000224032, PPP1R3E, ATG101, TK1, SLC39A8, HACE1, HOXA-AS3, RNVU1-6, ENSG00000279450, BTG1, PLEKHM3, ENSG00000267740, CHEK2P2, PTCD3, METAP2, RPL8, ENSG00000235363, HOXA1, METTL1, SEPTIN7P13, SERINC1, NARF,
OSR2, MRPL41, U2SURP, CMIP, ZNF696, ZNF627, ENSG00000273812, CDC25B, CNOT3, ZNF580, USP19, TIPIN, PJA1, DRD3, LEO1, SAR1B, NCBP2, BBOX1-AS1, NUBP2, NFE2L1, ADAMTS17, SFPQ, AC013394.1, BIK, ASB13,
FZD4-DT, MAP3K4-AS1, NPHS1, UBE2V1P4, TCEA1, PITX1-AS1, MEIS2, TRNT1, ABR, ZNF57, LUC7L3, AC008443.4, AC090970.2, GUCD1, TMCC3, EPS15-AS1, ENSG00000260352, SPSB3, NBEA, H2AZ2, CGREF1, CSDE1, ANKRD36B, SUPT4H1, RPS19BP1,
TES, RPL4, TSPYL1, CTU2, AKAP11, ZNF391, GRK4, SPATA33, MRPL11, GSE1, THBS3-AS1, MTRF1, SH2D6, FUZ, CASP8, SLC16A6, PXN, BROX, ENSG00000280734, PVR, ENSG00000274259, TMEM209, SPEN, BCAR3, RNU5D-1,
GUK1, THAP10, AL161937.1, ENSG00000274322, HNRNPL, CEBPB-AS1, USP49, NUP155, INTS4, TMF1, MIR592, AFG2A, QTRT1, HYPK, ZNF674-AS1, POLR2M, GLYR1, RN7SKP114, ENSG00000267002, PROX1-AS1, PRCC, RUFY1, ENSG00000254884, ZNF286A, THRAP3,
SPOP, RNF207, ABHD16A, MIR1289-1, ENSG00000203706, ENSG00000282988, MCC, ZNF331, SP2, MVK, SF3A3, HEXA-AS1, BTF3L4, LINC00856, SNCAIP-AS3, AKT1S1, TPR, EXOSC1, PCBP2, ARPC1A, KMT2A, LOC105372710, PIP4P1, ZNF175, FAM220A,
ETNK1-DT, PRKD3, RMND5A, USP40, ADAMTSL1, FAM161A, AL671710.1, ARHGEF6, GAR1, MT-TL1, PTBP3, CDCA5, AL353708.1, SMC1A, LACTB2-AS1, SLC5A4-AS1, NUP107, TFPT, ZNF384, CEP250, ENSG00000257489, AL139099.4, UTP25, SMG5, AC016027.1,
JOSD1, SON, TIMM44, HDAC8, EFHC1, GFM2, HIST1H3B, AFF1, BRD3, PIP5KL1, LOC124903931, NAF1, WDR77, ATP5PF, AARS1, NEAT1, PHF13, UROS, SLC1A3, CALD1, FRYL, LRRC37A5P, ENSG00000271888, WASF2, CHM,
PPP2R5C, DXO, HEMGN, SIX1, AC124861.1, INO80B, ZFHX3-AS1, ACTR3C, PXK, CRIM1, GLI2, ENSG00000264920, ZNF790, TXNL4A, AIP, ENSG00000223473, ACSL4, RNU11, GOSR2, MIR3912, MIR4734, BTF3, LINC01671, MAPK8IP3, CEP164,
AAMP, ENSG00000278952, GLMN, ENSG00000279322, UTP4, ENSG00000283635, MOK, HDAC11, ENSG00000188002, USP2-AS1, ENSG00000250629, KLF5, CADM4, AL591222.1, RGMA, XPO5, RPL27A, ENSG00000256861, PSMD11, ENSG00000252211, ANKRD39, MED11, KRT18P12, PRPF31, BPNT1,
PAX6, MPHOSPH9, FAM168A, SF3B3, MNT, SPRYD4, C20orf203, POLR3K, GTF2H1, UQCC4, C6orf132, NRSN2-AS1, CCL15, P4HA2, DVL1, ENTPD2, MIR6068, KCNK1, KIF2A, ENSG00000254732, HINT1, ABCG1, LZTFL1, TOMM6, RECQL5,
GANC, POP7, NCOA3, LNCATV, UBXN7, EME1, TMEM183A, FLVCR1, ENSG00000236591, CCND3, NKAP, MIR548AL, SCOC, WDR83OS, KNSTRN, ENSG00000273046, ATAT1, CCDC192, RECQL, FAU, SNUPN, ENSG00000214826, AL513314.1, RMP24, ITGB2,
COMMD3, NAPB, F8, SNAP29, PPEF1, MRPL51, RO60, FILIP1, PIGG, SHC4, TRIM47, ANKRD40, KCTD14, FAM222B, DTD1, NFKBIB, PDPR2P, TNK2, ACSF2, COMMD7, AP3D1, TEF, PLK3, DNAAF3, LOC105372480,
Y_RNA, ENSG00000213025, RAP2A, AL596325.2, SEC24D, ANKRD23, EDEM2, PSMD2, MRPL3, PGLS, GGA2, PHB1, DCAF11, RPRD1B, RBFOX2, ATP6V1D, GLTP, SAFB2, BBS1, WFDC21P, RAG1, ENSG00000227072, RPL38, NRL, ENSG00000273269,
CNN1, MUC1, RBM39, FMC1, GNAI2, RAET1E-AS1, ENSG00000163156, ATF6-DT, GRIFIN, APBA3, PHF6, SMIM14, CIP2A, PRPF19, MYCBP2-AS1, NOL6, NR3C2, ZNHIT3, ATP5MK, WIZ, GGNBP2, FOCAD, ZNF524, ZNRD2, UBAP1L,
WARS1, DNAJC17, BCRP9, TRMT6, WIPI2, ENSG00000267280, CCDC90B, TNFSF8, EIF5, ZNF350, CSTF2T, GALK2, PHF7, CECR2, TMEM41B, MAU2, SYNGR4, BLVRB, PRDX4, HDGFL2, NCOR2, REV3L, AC074212.1, CDH1, AD000671.3,
ANKRA2, RGL1, ENSG00000145391, C17orf75, GSTM3, FBXO16, PRPF18, ELK1, RNU6-1, RANBP3L, ARAF, BASP1, H2BC26, RANGAP1, BMPR1B, AC068473.5, PRRG2, MRPL33, MORC2, IDH3B, ZBTB26, PRKD3-DT, ANKRD26, ATPAF2, RALGAPB,
ENSG00000272617, PDPR, RBM33, CHD8, PSMC3, SUPT3H, KRT8, SQLE, NRAS, SDE2, COX15, ELN-AS1, RPS15A, ST6GALNAC3, SPNS1, CPNE7, ENSG00000236677, RAD51AP1, TMEM208, ZCCHC4, COG3, ANAPC7, ALDH3A1, GLCE, FUNDC2,
ADAM15, ZNF646, ARIH2, RPP38, RPL24, SHCBP1, CCDC91, SIK2, VIM-AS1, AC068724.1, PES1, CEP72, BANF1, SBNO2, TMEM187, SAT1, DPM3, KLHL24, PRRC1, ENSG00000283515, MRPL30, CARF, NIPSNAP2, RNF19B, SEMA5A,
NEDD8, C18orf32, TMEM161A, RTEL1-TNFRSF6B, KRT86, TSGA10, DYNC2I2, CEP55, DPM1, TBL2, SETDB1, MFNG, PGAP3, UBXN11, CYTH1, RN7SL334P, ADAT2, MSANTD3, POLH, ENSG00000100101, JTB, SLC39A3, ATF7IP, WDR5B, ACTR1A,
ENSG00000257052, C8orf33, FASTKD4, HTT, BRAT1, SENP2, PCMTD2, PANK2, FSCN1, ENSG00000280331, SETDB2, ENSG00000226683, CYP4F8, VCPIP1, PSMB6, ZNF622, HOXB8, ORC6, AQP3, AC012313.9, COL5A1, RIBC2, ATL2, KLHDC2, DNAJC12,
KAT8, GPN1, OS9, BAG1, RAB35-AS1, RPL23, AC005261.3, PCBP1-AS1, ENSG00000278991, BNIP3L, UCHL1, BRD9, FBXL19-AS1, CAMTA1, RNU5A-8P, AC008572.1, ENSG00000259943, DIS3, PCLAF, GATC, TYW1, AP000943.1, PNPLA7, CLCN7, CHCHD2,
ZNF891, ST13, NOL12, MB, AC020922.4, KLHL22, ENSG00000229204, MYH9, CRTC2, ZNF529, ARRDC4, SMIM26, COL4A2-AS1, TMTC2, ENSG00000263020, PLD3, TRAF2, ENSG00000105793, FBXO31, SDF4, NDUFA7, ENSG00000250061, RPL36A, ENSG00000274430, CTDP1,
TMEM161B-DT, ULK1, HSP90AA1, UBAC1, NCLN, ENSG00000169093, LOC105274304, GLUD1P3, FP565171.1, RIF1, TARS1, RNU7-27P, SEC14L1, ATP1B1, LOC101927793, NUDT13, S100A10, C5orf34, SEC22B, ENSG00000224786, AL513523.4, SERINC4, GUSBP1, ENSG00000251151, ST7L,
HCFC1R1, ANKRD13C, PEX5, ENSG00000250644, MCMBP, ENSG00000278324, ACACA, CD164, AC009127.1, FGF9, HMGB2, SLC22A23, SH3TC1, FBXW8, HNRNPUL1, CCDC59, SRSF11, ENSG00000279901, MBD1, PLCL1, EMC4, NOSIP, ENSG00000140650, UBALD1, C3orf70,
TRIB2, RAB1B, EXO1, AL049648.1, GTF2A1, GLOD4, AP000864.1, ZNF497, YWHAE, VLDLR-AS1, DNAJC2, ENSG00000268230, EPB41, NIPAL3, MRPS22, MAP4K1, LINC02987, PTPRF, SIVA1, KCTD10, RAB3IL1, CKS2, ITPR1, TRIP12, SLC7A11,
CALR, SLC22A11, AL031600.2, NOC3L, AP002478.2, SUPV3L1, SMIM14-DT, LRFN4, CDKL3, C1D, ISYNA1, EGLN1, PIF1, CFB, GOSR1, RPL12, ENSG00000228015, ETV1, SERBP1, MOCS3, HDAC6, MED25, ARID1A, DNAJA2, KDSR,
TMEM230, KCTD3, ENSG00000233716, POMP, PCNP, MYRF, SDAD1, RUFY3, MRPS12, PIK3C2A, RPL37, PTEN, HECTD3, HERC5, UFM1, COX8A, AC008115.3, PPP1R35, FCHSD2, HYCC2, SURF1, WDR37, KLHL35, WDR53, HOXD11,
KCNQ2, PRMT9, SETD3, YAF2, ENSG00000228288, CLCN3, AP1G1, UBFD1, KCTD2, SRSF3, MDH1, RNFT2, LONP1, SMTN, CCL3L3, ENSG00000270562, SNORD13, LINC02716, URB1, CDKN2B, ARL4A, C1orf226, DSE, PTTG1IP, ATP13A4,
CDK13, LINC02863, LRRC41, WDR26, NUS1, HAGLR, AC127029.2, WHAMM, LOC101928053, GPR35, COQ4, PRKCH-AS1, TSG101, STAU2, AL049597.2, NUAK1, CARS1, GAR1-DT, TRAPPC6A, EIF2S3, NFAT5, ZNF12, MIGA1, CARD8, TDRD7,
ENSG00000216621, PRC1, LIX1L-AS1, ZNHIT6, ENSG00000234311, SDR39U1, NEMP1, ENSG00000205622, CDK5, ENSG00000144785, AK2, CPSF6, MLX, FNDC3B, SLC33A2, AC009812.1, ENSG00000257808, GATM, PIPOX, AVPR2, PURB, ENSG00000180385, ENSG00000272556, STX2, KIAA1958,
EPRS1, ACTMAP, EIF2B5, ECE2, RXFP4, ITGB5, AC100797.1, NEK2-DT, NPL, ENSG00000176700, CENPU, SAMD13, AC012404.2, KCTD21-AS1, STK32C, INTS1, IPO11, COMMD8, AC074032.1, SEC31A, TEN1-CDK3, PIBF1, ATP5MC2, VMP1, RPS14,
CHCHD6, SPEG, DPF2, PTPDC1, TBP, CDC27, PLAU, SGTA, LINC01091, ERGIC2, PRCD, CCAR2, YME1L1, CACNA2D4, MPHOSPH10, LGALS8, SLC11A2, BCL7B, PDCD7, TRAPPC3, RPL18A, ENSG00000225920, ENSG00000186940, ENSG00000248161, RPL7L1,
WDR70, SLC38A9, BAP1, LOC105373418, EARS2, RPL34-DT, PAF1, PPHLN1, VPS29, GADD45G, ATXN1L, PHF19, TRAM1, ZNF7, ENSG00000226912, EMC3, SPRING1, MIR607, PARN, TRA2A, NR4A3, KATNB1, TBL3, TMEM106C, LRRC8A,
ENSG00000268858, YIF1A, NDST4, SLC35A2, ENSG00000272146, MIR638, FAF2, ZNF48, CDKN1C, ELMOD3, Z82244.2, RPS15AP23, DTNA-AS1, DDX23, NCBP3, DDX17, RPF2, ARPC4, CCNT1, DNMT1, MED30, TNS4, AC078929.1, SEMA4D, RTCB,
C5orf15, ENSG00000230185, MICU1, ENSG00000279114, RRP12, AC006449.6, NRP1, SYNGR1, HNRNPH1, ALG3, ENSG00000279407, TCHP, LCNL1, TBPL1, ENSG00000249112, UBE2D3, CBX5, LAMTOR2, ACTR6, GRK6, ENSG00000260729, XRN1, ANKLE2, C19orf47, TRABD,
TBC1D8B, EIF4G1, TRIM41, SYN3, ZFC3H1, TAF11, SPHK2, CIC, SNHG8, IARS2, LINC01605, PFAS, ZSCAN30, AC005288.1, ENSG00000253111, NXN, TRAV8-6, CDR2-DT, VDAC1, ENSG00000269533, MIR3181, AL009181.1, DBR1, RASSF6, AC131212.1,
DNAJC5B, PSMB5, ZNF513, ENSG00000276784, CFAP54, LARP4, NOP58, BOD1, DPH3, ABCC10, KAT7, MTTP, ENSG00000280194, AC100810.3, OSER1, TBCB, DNAJB9, LRIG3, NOP14, PSKH1, TIMM29, NOL7, ZNF181, OIP5, NAA60,
MIR3188, AURKA, EFEMP2, RNF223, HAUS5, COQ10B, WNK1, RASGEF1B, SLC35E2B, ZNF56P, CCDC28A, VIPAS39, ARID1B, TOM1, PER2, HSPG2, KMT5C, KCNIP2-AS1, MCOLN1, MPHOSPH6, HIKESHI, AC011466.1, ENSG00000223797, MRPL40, PHACTR4,
ENSG00000233730, CAND1, APOLD1, IRS2, XRCC6, EXOSC5, ATOSA, SINHCAF, ZNF585A, AC100793.2, ELK4, SARAF, ANKRD17, ANKRD9, BCAS3, REEP3, POLR2J4, AXIN2, LDLR, THAP9, HEXD, TWF1, EML2, BCL2L11, COQ7-DT,
RIBC1, USP36, TRPC4, GAS5, INO80B-WBP1, MXD4, ABCA11P, CDC37L1-DT, PPM1K, ESCO2, KSR1, CTDSP2, MKLN1-AS, FRS2, RHBDF1, R3HCC1L, OSBPL3, TBCEL, STOX2, ENSG00000272476, TSR3, BYSL, CABLES1, PANK1, NDUFS7,
FBF1, LARP4B, HDAC5, GIPR, HNRNPF, PIK3CA-DT, PIN4, ENSG00000260537, LIMA1, MXI1, ARRDC3, FHL2, TMEM42, DCTN6-DT, ENSG00000230710, TAPBPL, ENSG00000229694, SLC39A1, YWHAQP5, NFIA, DISP1, TARS2, ADSL, TEFM, AC006148.1,
GAREM1, SYNJ1, ENSG00000270316, PPIH, SUPT5H, WSB1, TPRG1L, FAM117A, COASY, ZNF684, AC069185.1, ZNF407, ENSG00000260778, FANCM, MRRF, HOXC10, PBX3, RTBDN, P2RX7, ENSG00000268061, DUSP6, IK, NDUFAF4, ALDH6A1, MIPEP,
ENSG00000139323, CASTOR3P, ENSG00000215440, ZBTB5, PPP1R3F, HYAL3, ENSG00000273432, GON4L, TUT1, TMEM100, TLE1, YEATS4, FOXO3, SLC35H1, MIR4519, TTLL13, MAP2K3, PKN1, DAXX, MRPL55, BX284668.6, PET100, DBN1, LOC124902923, INPP5B,
NSMCE2, ZNF292, ENSG00000176124, PRRC2A, ARRDC1, RAD54B, CHIC2, HCFC1, ICMT-DT, WDR24, SERP1, SELENOH, ATP6V1B2, FUBP1, MIR3677, COMMD9, DUS2, ID2, CNNM3, TOMM40L, ENSG00000279086, TEDC1, TRIAP1, AL137802.2, RRP7BP,
APLP1, RTTN, C2orf92, SLC26A1, TLE4, DDB1, UTP18, BIRC3, ENSA, ANKRD55-AS1, CDC37L1, PELI1, MYOM2, WASF1, MRS2, SHF, ENSG00000263809, PPIL2, ENSG00000278039, MEF2C-AS2, EIF3G, BAZ2B, EHHADH, UCHL5, MLKL,
NGEF, NSMF, UBE2F-SCLY, VPS8, CRBN, ENSG00000237298, MGLL, ENSG00000250654, ENSG00000223528, OSGEP, CSTF3-DT, UST, ZNF549, USP2, LSM6, NT5C3A, UMPS, HPS5, ZNF8-ERVK3-1, ENSG00000267395, ARHGAP4, AMACR, DENND5B, RN7SKP175, PRKAR1A,
TRIB1, AP4M1, POLR1HASP, BMS1P4-AGAP5, RPL18, INSR, CDK5RAP3, BRCA1, MBNL1, ARFIP2, ENSG00000244619, PTK7, LOC124902847, ENSG00000280890, EXOC6B, ENSG00000237786, MIR1273C, ENSG00000220804, SLC6A12, SGTB, SNORA13, ENSG00000240063, RCC2, RTEL1, TRIM46

Factor: FOXK1 (forkhead box K1)
